# breakdown

Organism: Homo sapiens
Source: Harmonizome dataset GeneRIF Biological Term Annotations
Set type: biological term
Association: gene-biological term associations from literature-supported statements describing functions of genes
Measurement: association by literature curation

The chemical reactions and pathways resulting in the breakdown of substances, including the breakdown of carbon compounds with the liberation of energy for use by the cell or organism. (Gene Ontology, GO_0009056)

Genes (84):
- DOCK8 (dedicator of cytokinesis 8)
- CD274 (CD274 molecule)
- AR (androgen receptor)
- PLAT (plasminogen activator, tissue type)
- PLIN2 (perilipin 2)
- RAC1 (Rac family small GTPase 1)
- NEWENTRY
- CLDN5 (claudin 5)
- MMP1 (matrix metallopeptidase 1)
- CTSB (cathepsin B)
- LONP1 (lon peptidase 1, mitochondrial)
- CTSS (cathepsin S)
- CFLAR (CASP8 and FADD like apoptosis regulator)
- TJP1 (tight junction protein 1)
- TNFSF10 (TNF superfamily member 10)
- IL7 (interleukin 7)
- SPTAN1 (spectrin alpha, non-erythrocytic 1)
- NOTCH1 (notch receptor 1)
- CCNA2 (cyclin A2)
- RAP1A (RAP1A, member of RAS oncogene family)
- HPX (hemopexin)
- IL33 (interleukin 33)
- GOPC (golgi associated PDZ and coiled-coil motif containing)
- PRTN3 (proteinase 3)
- FOXP3 (forkhead box P3)
- CFTR (CF transmembrane conductance regulator)
- AIRE (autoimmune regulator)
- IL6 (interleukin 6)
- CTSL (cathepsin L)
- VNN1 (vanin 1)
- UCHL1 (ubiquitin C-terminal hydrolase L1)
- MMP8 (matrix metallopeptidase 8)
- DCPS (decapping enzyme, scavenger)
- PRKCD (protein kinase C delta)
- IL15 (interleukin 15)
- BSG (basigin (Ok blood group))
- LMO1 (LIM domain only 1)
- PNPLA3 (patatin like domain 3, 1-acylglycerol-3-phosphate O-acyltransferase)
- KRAS (KRas proto-oncogene, GTPase)
- PYGM (glycogen phosphorylase, muscle associated)
- AKT1 (AKT serine/threonine kinase 1)
- HMOX1 (heme oxygenase 1)
- LDLR (low density lipoprotein receptor)
- IL12B (interleukin 12B)
- MMP14 (matrix metallopeptidase 14)
- CDC6 (cell division cycle 6)
- ADRM1 (ADRM1 26S proteasome ubiquitin receptor)
- TAL1 (TAL bHLH transcription factor 1, erythroid differentiation factor)
- IL6R (interleukin 6 receptor)
- MMP13 (matrix metallopeptidase 13)
- IL1B (interleukin 1 beta)
- APOE (apolipoprotein E)
- PTEN (phosphatase and tensin homolog)
- LEFTY2 (left-right determination factor 2)
- ADAMTS4 (ADAM metallopeptidase with thrombospondin type 1 motif 4)
- FCGR2A (Fc gamma receptor IIa)
- NFKB1 (nuclear factor kappa B subunit 1)
- SERPINC1 (serpin family C member 1)
- CHRM1 (cholinergic receptor muscarinic 1)
- COMP (cartilage oligomeric matrix protein)
- CAPN1 (calpain 1)
- FCRL3 (Fc receptor like 3)
- APP (amyloid beta precursor protein)
- UCP3 (uncoupling protein 3)
- CD163 (CD163 molecule)
- MMP2 (matrix metallopeptidase 2)
- TIMP1 (TIMP metallopeptidase inhibitor 1)
- PFKFB3 (6-phosphofructo-2-kinase/fructose-2,6-biphosphatase 3)
- MYBPC3 (myosin binding protein C3)
- MAPK1 (mitogen-activated protein kinase 1)
- MMP3 (matrix metallopeptidase 3)
- OCLN (occludin)
- TP53 (tumor protein p53)
- CTSK (cathepsin K)
- MMP9 (matrix metallopeptidase 9)
- CCL17 (C-C motif chemokine ligand 17)
- PLIN5 (perilipin 5)
- CITED2 (Cbp/p300 interacting transactivator with ED-rich tail 2)
- DNASE1 (deoxyribonuclease 1)
- HSD11B2 (hydroxysteroid 11-beta dehydrogenase 2)
- PHKA1 (phosphorylase kinase regulatory subunit alpha 1)
- ALAS1 (5'-aminolevulinate synthase 1)
- HACL1 (2-hydroxyacyl-CoA lyase 1)
- ACE (angiotensin I converting enzyme)
